Leber congenital amaurosis 7
Xenopus laevis, Alliance of Genome Resources disease annotations

A Leber congenital amaurosis that has material basis in mutation in the CRX gene on chromosome 19q13.

Identifier: DOID:0110333
Synonyms: LCA7
Parent terms: is a monogenic disease; is a Leber congenital amaurosis
Evidence codes: IEA electronic annotation

Associated genes (2):
- crx.L (cone-rod homeobox L homeolog): implicated via orthology, IEA based on CRX (Hsa)
- crx.S (cone-rod homeobox S homeolog): implicated via orthology, IEA based on CRX (Hsa)
